# NAD+-histone H3S10 serine ADP-ribosyltransferase activity

Organism: Sus scrofa
Source: Gene Ontology annotations
Aspect: molecular function
Evidence codes: IEA electronic annotation

Catalysis of the transfer of ADP-ribose groups to the serine-10 or an equivalent residue of the N-terminal tail of histone H3.

Genes annotated directly (1):
- PARP1 (poly(ADP-ribose) polymerase 1): enables, IEA

Identifier: GO:0140817
Synonyms: NAD+-histone H3-S10 serine ADP-ribosyltransferase activity; NAD+-histone-serine ADP-ribosyltransferase activity (H3-S10 specific)
Parent terms: is a NAD+-protein-serine ADP-ribosyltransferase activity
